Organism: Homo sapiens
Source: Rat Genome Database disease ontology annotations
Evidence codes: EXP inferred from experiment; IAGP association of genotype and phenotype

Genes annotated directly (2):
- MLYCD (malonyl-CoA decarboxylase): EXP from CTD; IAGP from ClinVar; IAGP from OMIM; 9 more
- ACSF3 (acyl-CoA synthetase family member 3): EXP from CTD PMID:21841779

Disease: Malonic Aciduria
Identifier: DOID:9005126
Synonyms: DEFICIENCY OF MALONYL-COA DECARBOXYLASE; Malonicaciduria; Malonyl-CoA decarboxylase deficiency; Malonyl-Coenzyme A Decarboxylase Deficiency; MLYCD-RELATED DISORDER
Parent terms: is a inherited metabolic disorder
